# hsa-miR-4677-3p

Organism: Homo sapiens
Source: ENCORI (starBase), predicted sites supported by Argonaute CLIP-seq

Targets (442):
SH3BGRL2, DDIAS, MGA, MOSMO, CDCA3, LRRC58, EIF5, E2F7, TP53, TCF25, EML1, BRWD1, CCNY, ZNF652, RIMOC1, PRPF40A, SGK1, HYCC1, LSM11, DORIP1, MRTFB, DUSP3, NDUFAF7, TFRC, MKI67,
LETM1, ASAP1, ZNF12, KDM3A, LPP, NRP2, ZNF253, DLD, JMJD1C, SRSF1, UBE2N, MCPH1, SRCAP, SH3PXD2A, HAND1, CSRNP3, NUCKS1, ZFP36L1, SERF2, ADGRL4, CDC42BPA, SLC25A4, EFTUD2, KPNA5, CACNA2D1,
ST3GAL1, ESYT2, ARCN1, CS, HSPA14, COL4A5, RDX, PTPRG, CDCA7, GOLGB1, RNF170, AHCTF1, FGF5, CITED2, MUC5B, PTPN11, THRB, ATL2, ICMT, AMMECR1, RBM15, TNRC6B, AC106886.5, PPP2R1A, CANX,
ZYG11B, STARD3NL, ATF7IP, NCOA1, R3HDM1, RGP1, CERCAM, RCHY1, ANAPC16, YIPF4, MINPP1, RPS27L, TOP1, SLC12A2, CCDC88A, TLE3, ALDH1A3, PARM1, DCTN6, GSR, CMTM6, KCTD21, CHIC1, NRXN3, KIF3C,
KMT2C, CDC5L, AFP, SCO2, LCOR, SEPTIN11, DCAF12, NTRK2, BIRC6, DAB2, ZNF257, DUSP18, PPP1R12A, CUX1, XPO4, RAB3B, SMG1, CHD7, TXLNA, SCFD1, FLNA, BNIP3L, ZNF562, HASPIN, UBE2E1,
KANK1, SLC4A7, NEXMIF, FBXO3, YAP1, DUSP22, EFNA5, MAP2K1, GLB1, NKTR, FN1, ZNF268, RPGR, USP12, CASQ2, RAB18, SFRP1, TMOD2, TBC1D14, DPAGT1, FEM1B, TXNDC5, ANTXR1, DEGS1, SYDE2,
ITM2B, TRRAP, DMAC1, TBP, FZD4, MPZL1, RPS7, RHOC, SNX30, RAP2A, GINS3, GDAP2, PCGF3, EIF1, C1D, TMEM170B, MEF2C, UHMK1, ASB6, LMBR1, RGMB, NARS1, KLB, PRNP, TMEM123,
TRPM7, CHRDL1, MTPAP, MAP1LC3B, ETF1, TMED4, SORBS2, ERRFI1, ALG11, CREB5, SEC61G, LMO4, STYX, RPL13, LOXL2, RANBP2, TMEM106B, ANGEL2, PPP1CC, UBL4A, AC069544.1, VAPB, SLC31A2, ALCAM, ZBTB11,
LDHB, AKR1B10, IGSF3, SLC31A1, DCTN4, FNIP2, ENSA, CD164, KAT6A, ENC1, IARS1, HGSNAT, KCNA2, CBL, ARPIN-AP3S2, ATMIN, KLHDC2, NEDD4, TMX4, COL2A1, ALG13, JPH3, MOSPD1, HNRNPH1, MED13,
LHFPL2, PURB, ABI1, BMAL2, MAGI2, PAIP2B, RNF38, RICTOR, NIPSNAP2, BRWD3, CCND2, TAOK1, KMT2D, ADCY9, SMC1A, ZFP36L2, QKI, UBR4, ADCYAP1R1, MOCS2, ITGB8, PAFAH2, ELK4, ZDHHC21, SESN3,
CHMP3, CDK17, VPS36, TBL1XR1, NFIB, CEACAM19, ZFYVE21, ELOVL2, ACTR3, TSEN54, PPM1A, MRTFA, NRAS, TMEM263, SMAD5, ZNF708, ZNF805, MED1, TBL1X, SNX8, CAMSAP2, GABRB3, NR3C1, KLHL3, RCAN2,
MYO10, E2F2, RHOBTB3, CBX5, ELOVL6, CARNMT1, CMYA5, AP3S2, IGF2BP2, RAB11FIP2, SLC23A2, TBX3, GPRIN1, PRKAR2A, MTURN, MSI2, MIEF1, DCBLD2, CXCL8, SFXN1, KPNA4, FSTL1, SPARC, SMIM13, MMP16,
DDX3X, ZDHHC9, SH3KBP1, SENP1, HIPK1, ZNF592, PLAGL2, SCRN1, RAF1, DIAPH2, RAB30, LEPROTL1, PEX19, LMAN1, GNG2, CEMIP, VPS41, BBX, SLC35B4, MYOCD, B3GAT2, DES, CDK6, PABIR2, TULP4,
IRF2BP2, B3GLCT, NCAPD2, STEAP2, LATS2, ARFIP1, ZSWIM5, STRN, PRDX6, PPFIBP1, CALD1, ARHGAP18, ESR1, ACSL4, UTRN, PAQR3, AGPS, BLOC1S5-TXNDC5, SMARCA5, BIRC5, CELF2, ZMIZ2, GINS1, NSD1, RTN4,
PRRX1, HMGA2, PINK1, KLF7, SMARCC1, SMU1, SLC30A7, NLGN1, CDKN1A, MAP4K3, UTP14C, ZNF367, SLC38A2, ATP11B, SLC30A4, ALG9, ADD3, ACP1, AMOTL1, OTUD1, PPTC7, SMCHD1, NAV1, GLCCI1, POFUT1,
C1orf52, ASPH, POLR1F, DCAF7, NR5A2, RGS5, FSD1L, WWTR1, H3-3B, GEMIN7, CCT5, RAB3GAP2, RABL6, ARL5B, CHURC1, SSR3, DST, RCC1, ADIPOR1, GNA11, BPNT1, YWHAB, CDK8, C8orf58, PVR,
FTO, ZNF717, ZFHX4, ZNF107, REEP5, PHB2, SMAD2, TOX4, TFAM, GSPT1, AQP4, PSD3, DYNC1I2, HNRNPU, CAB39, HIF1A, SRRM2, STXBP3, ADAM19, USP6NL, PRSS23, MBNL3, SREK1IP1, IFNAR1, LNPEP,
WIPF2, LMO7, NIPAL1, RAB1A, CNBP, SAV1, ZNF711, PRKAA2, TM4SF1, SORT1, UNC119B, ZNF207, NEBL, MRPS26, SNX19, SLC6A6, SENP2
